Organism: Homo sapiens
Source: DisGeNET, curated associations
Class: Neoplastic Process

Associated genes (10):
- HMGA1 (high mobility group AT-hook 1): score 0.52; CTD; 1 papers
- BARD1 (BRCA1 associated RING domain 1): score 0.32; UNIPROT; 0 papers
- CDKN1B (cyclin dependent kinase inhibitor 1B): score 0.30; CTD; 1 papers
- CSF3 (colony stimulating factor 3): score 0.30; CTD; 1 papers
- HOXB9 (homeobox B9): score 0.30; CTD; 1 papers
- INHBA (inhibin subunit beta A): score 0.30; CTD; 1 papers
- KRAS (KRas proto-oncogene, GTPase): score 0.30; CTD; 1 papers
- SMAD3 (SMAD family member 3): score 0.30; CTD; 1 papers
- BAP1 (BRCA1 associated deubiquitinase 1): score 0.30; CTD; 1 papers
- PROM1 (prominin 1): score 0.30; CTD; 1 papers

Disease: Uterine Cancer
UMLS: C0153567
